Organism: Drosophila melanogaster
Source: FlyEnrichr library GO Biological Process GeneRIF
Set type: genes linked to the term through PubMed papers that mention both

Genes (14):
aub, brat, fra, fz, Delta, Akap200, wisp, piwi, betaTub97EF, shg, nanos, Apc2, pk, N

Gene list: regulation of protein stability (GO:0031647)
